Organism: Homo sapiens
Source: Harmonizome dataset CTD Gene-Disease Associations
Set type: disease
Association: gene-disease associations by manual literature curation
Measurement: association by literature curation

Genes (8):
- COL6A1 (collagen type VI alpha 1 chain)
- DMD (dystrophin)
- PRIMA1 (proline rich membrane anchor 1)
- BCHE (butyrylcholinesterase)
- FKTN (fukutin)
- ACHE (acetylcholinesterase (Yt blood group))
- SELENON (selenoprotein N)
- LAMA2 (laminin subunit alpha 2)

Gene list: Muscular Dystrophies
Link: http://ctdbase.org/detail.go?type=disease&acc=MESH:D009136
